# glutamate-5-semialdehyde dehydrogenase (NADP+) activity

Organism: Candida tropicalis MYA-3404
Source: Gene Ontology annotations
Aspect: molecular function
Evidence codes: IEA electronic annotation

Catalysis of the reaction: L-glutamate 5-semialdehyde + NADP+ + phosphate = L-glutamyl 5-phosphate + H+ + NADPH.

Genes annotated directly (1):
- PRO2 (glutamate-5-semialdehyde dehydrogenase): enables, IEA

Identifier: GO:0004350
Synonyms: glutamate-phosphate reductase activity; glutamylphosphate reductase activity
Parent terms: is a oxidoreductase activity, acting on the aldehyde or oxo group of donors, NAD or NADP as acceptor
